KRTAP1-5 (Homo sapiens): relations recorded in curated interaction databases

KRTAP1-5 interacts with ADAMTSL4 (IntAct/BioGRID) [PMID 32296183]; AQP1 (IntAct/BioGRID) [PMID 32296183]; CATSPER1 (IntAct/BioGRID) [PMID 32296183]; CREB5 (IntAct/BioGRID) [PMID 32296183]; CRH (IntAct/BioGRID) [PMID 32296183]; CYSRT1 (IntAct/BioGRID) [PMID 32296183]; DMRT3 (IntAct/BioGRID) [PMID 32296183]; FADS6 (IntAct) [PMID 32296183]; FAM124B (IntAct/BioGRID) [PMID 32296183]; GRN (IntAct/BioGRID) [PMID 32296183]; GUCD1 (IntAct/BioGRID) [PMID 32296183]; HOXA1 (IntAct/BioGRID) [PMID 32296183]; HOXB9 (IntAct/BioGRID) [PMID 32296183]; KPRP (IntAct/BioGRID) [PMID 32296183]; KRTAP4-11 (IntAct) [PMID 32296183]; KRTAP4-2 (IntAct/BioGRID) [PMID 32296183]; KRTAP4-4 (IntAct/BioGRID) [PMID 32296183]; KRTAP5-11 (IntAct/BioGRID) [PMID 32296183]; KRTAP5-3 (IntAct/BioGRID) [PMID 32296183]; KRTAP5-6 (IntAct/BioGRID) [PMID 32296183]; KRTAP9-2 (IntAct/BioGRID) [PMID 32296183]; LCE1B (IntAct/BioGRID) [PMID 32296183]; LCE1D (IntAct/BioGRID) [PMID 27107012, 32296183]; LCE1E (IntAct/BioGRID) [PMID 32296183]; LCE2B (IntAct/BioGRID) [PMID 32296183].
KRTAP1-5 interacts with LCE2D (IntAct/BioGRID) [PMID 32296183]; LCE3A (IntAct/BioGRID) [PMID 32296183]; LCE3D (IntAct/BioGRID) [PMID 32296183]; LCE4A (IntAct/BioGRID) [PMID 32296183]; LCE5A (IntAct/BioGRID) [PMID 32296183]; NMU (IntAct/BioGRID) [PMID 32296183]; NUFIP2 (IntAct/BioGRID) [PMID 32296183]; OTX1 (IntAct/BioGRID) [PMID 27107012, 32296183]; PLSCR4 (IntAct/BioGRID) [PMID 32296183]; SDCBP (IntAct/BioGRID) [PMID 32296183]; SHFL (IntAct/BioGRID) [PMID 32296183]; SMCP (IntAct/BioGRID) [PMID 32296183]; WNT11 (IntAct/BioGRID) [PMID 32296183]; YY1 (IntAct/BioGRID) [PMID 32296183].